Gene list: G alpha (12/13) signalling events
Species: Homo sapiens
Database: Harmonizome dataset Reactome Pathways
Link: http://www.reactome.org/PathwayBrowser/#/R-HSA-416482
Set type: pathway
Association: protein-pathway associations from curated pathways
Measurement: association by literature curation

Genes (75):
ABR, ADRA1A, ADRA1B, ADRA1D, AKAP13, ARHGAP4, ARHGEF1, ARHGEF11, ARHGEF12, ARHGEF16, ARHGEF17, ARHGEF18, ARHGEF2, ARHGEF3, ARHGEF4, ARHGEF6, ARHGEF7, ARHGEF9, CDC42, ECT2, FGD1, FGD2, FGD3, FGD4, GNA12,
GNA13, GNB1, GNB2, GNB3, GNB4, GNB5, GNG10, GNG11, GNG12, GNG13, GNG2, GNG3, GNG4, GNG5, GNG7, GNG8, GNGT1, GNGT2, ITSN1, KALRN, MCF2, MCF2L, NET1, NGEF, OBSCN,
PIK3CA, PIK3R1, PIK3R2, PIK3R3, PLEKHG2, PLEKHG5, PLXNB1, RAC1, RAC2, RASGRF2, RHOA, RHOB, RHOC, RHOG, ROCK1, ROCK2, SOS1, SOS2, TBXA2R, TIAM1, TIAM2, TRIO, VAV1, VAV2, VAV3
